Organism: Homo sapiens
Source: DisGeNET, all sources
Class: Mental or Behavioral Dysfunction

Score 0.3 or more (6):
- CYP2D6 (cytochrome P450 family 2 subfamily D member 6 (gene/pseudogene))
- CYP17A1 (cytochrome P450 family 17 subfamily A member 1)
- GRIA1 (glutamate ionotropic receptor AMPA type subunit 1)
- GRIA3 (glutamate ionotropic receptor AMPA type subunit 3)
- GRIK2 (glutamate ionotropic receptor kainate type subunit 2)
- PRL (prolactin)

Disease: Frigidity
UMLS: C0016722
